# hypertrophic cardiomyopathy 29 with polyglucosan bodies

Organism: Rattus norvegicus
Source: Rat Genome Database disease ontology annotations
Evidence codes: ISO sequence orthology

A familial hypertrophic cardiomyopathy characterized by recurrent syncope, dyspnea on exertion, and palpitationsthat has material basis in homozygous mutation in the KLHL24 gene on chromosome 3q27.1.

Genes annotated directly (1):
- Klhl24 (kelch-like family member 24): ISO from OMIM; ISO from ClinVar PMID:25741868

Identifier: DOID:0061402
Synonyms: CMH29; familial hypertrophic cardiomyopathy 29, with polyglucosan bodies; Hypertrophic Cardiomyopathy 29
Parent terms: is a autosomal recessive disease; is a familial hypertrophic cardiomyopathy
